Chromosome UScaf3160
Sus scrofa, miEAA, miRBase Chromosomes mature

microRNAs (4):
- ssc-miR-30a-3p
- ssc-miR-30a-5p
- ssc-miR-30c-3p
- ssc-miR-30c-5p
